# gallbladder carcinoma

Organism: Saccharomyces cerevisiae S288C
Source: Alliance of Genome Resources disease annotations
Evidence codes: IEA electronic annotation

A gallbladder cancer that has material basis in abnormally proliferating cells derives from epithelial cells.

Associated genes (3):
- ARP3 (actin-related protein 3): marker via orthology, IEA based on ACTR3 (Hsa)
- COF1 (cofilin): marker via orthology, IEA based on CFL1 (Hsa)
- EST2 (telomerase reverse transcriptase): implicated via orthology, IEA based on TERT (Hsa)

Further genes annotated to more specific terms (1):
CDC28

Identifier: DOID:4948
Synonyms: cancer of the gallbladder; carcinoma of gallbladder
Parent terms: is a carcinoma; is a gallbladder cancer
Child terms with annotated genes: gallbladder adenocarcinoma (1)
